Organism: Rattus norvegicus
Source: miEAA, GO Annotations indirect mature

microRNAs (1):
- rno-miR-203a-3p

microRNA set: negative regulation of oxidative phosphorylation uncoupler activity (GO:2000276)
